Organism: Homo sapiens
Source: Enrichr library TargetScan microRNA 2017
Set type: predicted targets of a microRNA
Resource: http://www.targetscan.org/

Genes (1871):
GNRHR, ENOSF1, ZNF569, RIMS3, ORAI3, PPP6C, LSAMP, KLK6, CTBP2, DISC1, LDAH, ACTN2, RIC3, PAQR5, ZNF592, GCOM1, ANKRD33B, PCSK2, TIGAR, MRFAP1, GSPT1, STK26, PPM1A, SH2D1A, MRS2,
MMP24, PAX9, TESMIN, RAB27B, HP1BP3, MYEOV, ACTR2, WSCD1, ABHD5, CTSB, TLL1, MAGT1, GRHL2, FERMT3, TENT5A, LIPG, CRTC1, RAB10, DCBLD2, C15orf62, ADAMTSL1, E2F6, EIF2S2, TBC1D8B, SNRPE,
CCDC85C, GNL3L, UBQLN1, FAXC, ARB2A, WSB1, LUZP1, ALG10B, TRIM10, BZW1, GRIA4, IPO9, RBM41, SYPL1, RBAK, MCFD2, SEMA5B, EIF4ENIF1, PHLDA1, VCPIP1, GNL1, MSRB2, ARL6IP1, ZNF418, CD53,
MMRN1, GLYCTK, KIAA1614, TCP10L, DDX51, REEP1, BOLL, ZNF320, ATAT1, SCML4, TRPC4AP, SFRP1, BEND6, CCDC144NL, TIGD5, ING5, KCNS1, TIMP3, CELF2, RALGPS2, ADAM11, SLC7A6, ZNF100, CDK14, RAPH1,
RGPD1, DCLK1, SMIM12, WIPF2, PHF21A, AHRR, ZNF816, LSMEM1, CALHM1, KIAA1549, MRTFB, FBXO36, DOCK3, TEDDM1, CSNK1G1, LGALS8, NR3C1, HLA-DQA2, PIWIL1, UNC5C, XPR1, NELL2, DDX49, ZFP30, ZNRF2,
CNTLN, CLEC4E, ZBTB8A, GPRIN1, RBM4, SLC8A3, TBX2, PDGFC, HDAC11, MAVS, XPO5, CT83, SNX30, N4BP2L1, HMGA1, B3GALNT1, RIPPLY1, OTOF, ENTPD1, SOAT2, S100A7A, GAPVD1, DIAPH2, ZBTB44, FMOD,
CERT1, RAB31, DHFR, ZNF596, IKBKB, ATP13A3, SFXN1, BRWD1, GPR173, SREK1IP1, DISP3, OCRL, ZNF879, PIK3R1, PRPS2, KPNA1, SMAD2, TENT5B, SLC44A2, NSUN5, SULT2A1, CDC23, SLC5A12, SERTM1, EYA3,
CERK, SLC15A1, OPRK1, IL17RA, EXOC8, MYSM1, PAQR3, CYTH4, S1PR3, OLFM4, TM9SF3, IGFBP2, BCAP29, PYCR2, ZNF28, BCL2L14, CHD2, MIER3, PGM3, GINS4, CERS3, KRT28, GABRE, ST8SIA1, PIM1,
HNRNPA3, ZNF701, ARL10, GRIK2, PM20D2, ELAPOR2, ATOH8, PEAK1, FGF13, CD34, ANP32A, COL16A1, ZNF33A, PRICKLE2, ULK2, C2CD2, KMO, PCCA, GRIP2, MMGT1, NPR3, DKK2, TNRC6B, BTNL9, GLI2,
MRI1, RNMT, LMLN, TMEM185A, AFDN, SMURF2, CCNT2, ZNF552, CCDC90B, GOLPH3, IBTK, MAP3K2, ATPAF1, PHC3, ARL6IP6, OTUD7B, SPATA8, ZNF493, PMEPA1, MAST3, TREML2, ZNF208, MAP9, NLRP1, RAP1A,
NCKAP5, GRHL1, GINS1, SLC1A2, ARF6, KCNH8, FBXL17, FUT9, KANSL1L, ZBTB4, SCAMP5, SNTB1, NUDT16, MTR, SLAIN1, COA5, BTAF1, FRAT2, HOMEZ, HMGXB3, MEIS1, SOX4, MON2, KL, TKFC,
FAM13B, ZNF615, VAMP4, DCP2, CYLD, FUT3, PARP2, ZNF331, GTPBP10, ADGRF1, S1PR4, MLLT1, OTUD3, UBOX5, LYNX1, PEX13, RALA, RICTOR, NR4A1, SLAIN2, ATP11A, LSM11, THAP10, CNKSR1, ADD2,
STEEP1, ZFR2, TTC8, VPS37B, RASA3, CDK17, SYT11, ZNF367, EHD4, MOXD1, NXPH2, GIMAP8, SLC7A11, LRRC57, WNT6, THSD4, SLC25A2, PLA1A, TRIM65, FBXW10B, CT62, MATN2, AWAT1, GYG2, SEMA5A,
ANGPT1, CSNK2A1, RNF168, RHBDF1, SUSD1, NAA38, MKLN1, DOCK1, SLC35E2A, PPP3CB, MORN4, ICA1, C2CD4A, ROR1, GPR78, ADAMTS17, ZW10, MFHAS1, NLRC3, COL6A6, TAFA2, TMEM151B, NUGGC, PRKD3, ATF7IP2,
ABCB5, MISO1, SELENOT, E2F7, TENM2, PTEN, AK4, MTMR2, RASSF5, NRCAM, C3orf62, ZNF780A, ADAMTS19, SLC7A1, GUCY1A1, MARF1, MLKL, BTBD3, RFC2, CNKSR2, AFG3L2, CTTNBP2NL, ANKRD12, KIF20B, NMNAT3,
FAM234B, THRB, ITGBL1, STRA6, ZNF577, ARL1, MBD4, ATF7, ETS1, POLR2M, SUSD6, ARHGAP36, CLCC1, SPAG17, POFUT1, ZNF37A, CLCF1, LMTK2, CDK4, JHY, COX16, ACACA, PDCD1, SOWAHD, NLE1,
UGT3A1, ZNF845, NCOA5, CYYR1, KCNJ10, DNAJB1, SLC12A2, DNAJB3P, WWTR1, CREBL2, ERGIC1, MSR1, CLCN5, SMARCD2, NEUROD6, LDLRAD4, TET2, STK17B, ZNF813, CD47, ARIH1, ATXN7L3, CCDC14, FBN1, CCDC198,
C1orf52, UBE2Z, MAP1B, PGAP1, SRD5A2, PAK6-AS1, SEPTIN8, CRB1, PRELP, SMURF1, QTRT2, TSPOAP1, KPNA4, KATNIP, NRGN, CXCR5, DEXI, ALDH1L2, TP53INP1, MYOCD, KIAA0513, KSR2, IL36B, RBSN, SFRP4,
VHLL, SKI, PRKCI, HPSE2, C19orf73, HSPA9, IRGQ, FASTKD2, CCDC91, ATP6V1G3, NKX2-3, YOD1, CHFR, SNAPC2, SNX21, FAM217B, FAM131B, RGS4, TNFSF4, NWD2, PROSER2, BPTF, SPTLC2, CD84, XPC,
ACKR2, COLQ, ZNF304, HERC3, NCAM1, DUXA, UBXN2B, SH3TC2, TXLNG, BAG5, NUDT11, KLB, FBXO47, TMOD1, CHST9, SLC35A5, PTPN22, TRAPPC6B, PLAT, NUDT21, GLIPR1, ACTRT1, ADH1B, ACSBG1, RNF213,
PMFBP1, IGFBP5, PCARE, TMEM63C, GLOD4, MBTD1, SEPTIN6, NBPF11, C6orf120, PLA2G4E, IST1, LMOD3, PBX2, PDLIM3, DEFA4, MCTS1, DNMT3A, RANBP10, KLHL32, ATP5MJ, METTL16, USH2A, PRRG1, G3BP1, PFAS,
ZXDB, TTC31, TRNT1, NUDT10, USP51, RAP1GAP2, ANKRD22, EHHADH, ATP2A2, PRPF38B, LINC02693, ITPRIPL2, TLR2, TMEM101, ZNF329, SNRPD1, PTPMT1, PNMA5, CASK, STBD1, ENKUR, CTDSPL2, MAPKAP1, PDGFRB, ST3GAL3,
SHOX, CCDC80, TIMELESS, SRPK1, LHX9, ADCY7, APBB1IP, GIGYF2, BAAT, CUL4B, TMEM67, C6orf89, MRAS, APOL2, EMCN, DENND2B, CEP85L, SEC22C, TANC1, AKR7L, ZNF80, KRTAP4-9, ZNF414, DYRK1A, ZBED11,
MTCL3, SHB, CLIP2, WNT4, GCNT2, GRIN2A, MTCH1, C8A, C3orf70, HAPLN4, MRO, CNKSR3, RS1, GPT2, ITPKB, NOTCH2, SLC4A8, KIF21B, ZNF468, FSTL3, AMBRA1, PAG1, ZNF704, PEX39, SLC31A2,
ZNF626, SRSF1, SIX4, TLR6, ACSM2A, PAQR7, ADGRA2, ABCG4, NUDT13, SMG6, TAS2R3, LRRTM2, YAF2, RUNX2, NUBPL, ZNF517, MYO10, GPR26, DBF4, C5AR1, BLTP2, CLIP3, HDLBP, UBL3, DNAH17,
KCNA7, NPY2R, SOCS3, NPEPL1, SCRN1, FAM156B, PROM1, DCTN5, EMP2, TPCN1, SP4, ATP6V0A2, SEC23IP, CRKL, C1orf21, TRPM2, PALM, SACK1C, GRIP1, ZNF286A, TOB1, CTDSPL, HECW2, FZD3, GXYLT1,
FAM222A, ZNF516, CNOT6L, MRPL19, ZWINT, ANKIB1, TNIP1, ISCA1, C2CD4C, PAPPA, SMAD5, OLFML1, ARRDC1-AS1, HNRNPA2B1, DPY19L2, TMX3, NOL9, SLC26A11, MTHFR, UBN2, SLC12A5, TGFBI, LRRC8C, RABL2B, EMP1,
IVD, VTI1A, TOLLIP, ZZZ3, KLK2, CSPG5, FGF9, EGR3, NFE2L1, ATG2B, CFAP119, F9, BRAP, PSD, ABHD17B, TMEM245, SLC16A2, CREB3L2, NALCN, TLCD5, CSTF1, HELZ, UBXN10, SLC6A4, DVL2,
ACAP2, GPR132, ZFP62, FMR1, ZNF257, NR5A2, CDH13, RRAGC, TM4SF20, RASAL2, ZFP82, MTMR11, APOL1, NIPA1, SARM1, CPM, SLC22A10, BEND4, MYOC, ALKAL2, IPMK, ZNF510, IL5RA, SLC6A6, GID8,
TIA1, UQCRC2, ZNF835, ARHGAP44, CCSER2, UBE2S, TMPRSS13, MRM3, NFYA, HLA-DPB1, TXNL4B, CCDC102A, CCS, NUDT4, BEND3, LIG1, CCND2, MRPL22, ENTREP3, MACROD2, PIGT, RBPJL, SLC24A4, GPI, CYCS,
PDHB, SYNPO2, MALL, CXCL13, ID4, SUV39H1, C1orf198, RABL2A, FGF7, MPL, OSMR, SCML2, KBTBD13, C14orf119, FBXL14, G3BP2, CHST11, APH1B, TMX1, SACK1D, LCE3E, CD226, RBMS2, HLF, EZH1,
AEBP2, CDIP1, CIT, XTBD1, GLCE, TMEM92, GPR153, EARS2, PHIP, TLCD4, NSL1, DOK6, MRPL13, PRR3, SLC22A11, PPP2R5D, FOXP1, DYNC1I1, ZNF2, ZNF33B, GALNT16, NIPAL3, TMEM164, CLMN, CADM2,
SAMD12, TLCD2, CTNS, ZDHHC22, GOLIM4, KIAA0040, RNF125, PLS1, NLGN1, AK2, ANKRD20A3P, GALNT7, STK16, ZNF195, MCMDC2, SOCS4, ZNF322, ABHD17A, PUS7, ZNF286B, GBA3, UTP15, RASSF3, PLCG1, POLDIP3,
PARD3B, MRPL47, TMEM170B, ACTR3, CDKN2B, BMPR2, THUMPD1, NID1, MRTFA, DNAJC21, CTSK, SYT13, STMN1, ZNF148, NUFIP1, SESTD1, ZNF12, PDE10A, VIPR1, WNT16, DNAJB6, ADCY2, KLHL1, CASP7, SMG8,
MFAP3L, RRM2, CNNM4, INMT, SNX27, FAIM2, RRP15, NUCKS1, PBRM1, IQCE, SCNN1B, PFKFB2, ZNF345, KLHL5, BAALC, VOPP1, NF2, SOX12, CSGALNACT2, SEPTIN3, TMED10, CD2BP2, DTNA, LRRTM4, SPTSSA,
ARHGEF38, SEC14L1, MMACHC, FOXO3, NF1, SDK1, SNX10, DCUN1D5, CHRM2, IL16, ERG, DCC, TRAF1, PPP2R2B, HCN1, VWA8, SEMA3E, GM2A, LDB2, BACE2, GRAP, NAA15, NDOR1, ARGFX, WBP1L,
HAT1, NFATC3, SRSF3, ALDH7A1, ZNF781, APOL4, KASH5, WDR1, POLD3, MYLK3, SMAD3, GSK3B, NFAT5, CHMP7, NFKBIZ, MAPK6, AMMECR1, ITGB8, SPTA1, NEGR1, RNF41, AKAP6, NME3, ZNF639, PHF14,
CYP11B1, AFF3, VANGL1, TMOD2, ZNF200, GOLT1B, PDK3, KMT5C, SLC7A2, NALF1, FAR1, UBASH3B, PFN2, ANKRD52, GORASP1, PINK1, LRRC4, MARCHF1, USB1, DPY19L1, VEGFA, LRFN5, PRNP, TSC22D2, APBA1,
ELOA, ZNF814, OPA3, SLC67A2, COX15, ZNF714, MIA2, NCEH1, ARHGEF6, SH3BGRL2, TTC28, SAP30L, MCRIP1, ACVR2B, CREG2, THAP2, NIPBL, TXNL4A, EIF4E, POLG, ILRUN, CRLS1, NME1, FOXJ2, PPP1R13B,
KCNH1, ARHGAP5, PPP1CB, LPCAT1, FREM2, AKAP14, ZNF652, ZNF676, RAB11FIP4, SLC28A1, YES1, KLK11, PSEN1, CAMK2A, CIDEB, PRPH2, AMOTL1, ATP1A2, EHBP1L1, EXOC5, TGM3, BCL2L15, STAU1, SEMA4C, ZNF761,
SLC9B1, DACT1, KCNA1, TGOLN2, ZIC5, EDA, TTC9, TRAK1, SSH1, BMP3, RBM12B, FUCA2, KNSTRN, PRDM4, CBX5, CRHR1, VEZT, DPH6, ZNF91, TRMT9B, GRIN3A, PPP1R12B, LYPLA1, KLHL3, ACOX1,
MANEAL, USP36, AACS, FAM131A, AAK1, RXRB, CAPN7, CPN2, GLDN, KRTAP4-4, TMEM43, F2R, LSG1, NBEA, CCDC62, RUNDC1, RAD51B, KCNN3, SIRT1, CD86, PTPN14, LOXL4, SLC6A7, ZC3H10, OSBPL3,
PI15, CD36, SEMA3A, AQP11, ABTB3, TCF4, IRAK3, NUP160, POGZ, VPS26B, DCUN1D4, MTX3, EDN3, UQCC1, SEMA3F, RDH13, MYPOP, FMNL3, RREB1, HORMAD1, DNAJC9, KCNQ3, GATAD2B, GTPBP1, HIF3A,
AWAT2, RIMBP2, ZNF236, FBLIM1, ITGB5, ABCG2, ZCCHC7, AMPD3, SLC35E2B, RORA, VCPKMT, ARID4B, PTPN12, MLH3, TNIP3, CAMK2N1, ZNF471, SAMM50, YAP1, OCLN, KDM5D, TASOR, NR1D2, ASB6, MYLK2,
VXN, EML6, CFAP92, KLHL9, ZCCHC14, ACADSB, MUC17, CAPRIN1, LINC01465, DCLK3, RCOR3, CREB5, CHCHD7, VTCN1, LGALS12, ZPLD1, KCNE1, FOXO1, ZNF670, RALGAPB, JADE3, HSPA13, RIMS2, LRRC19, CFAP251,
C1QTNF7, SLC30A6, GRIK3, C19orf12, H3-3B, JCAD, DPPA4, C16orf90, USP24, UBE2E1, FUNDC2, HDAC2, FBN3, OTUB2, ZHX3, CNTNAP4, SNX6, ZBTB3, FHL3, PPP1R16A, LIMD1, RNF169, PCGF3, LAMC2, MOB4,
AMIGO2, ABHD2, DENND5B, KIF6, BCLAF3, CLN6, NOL10, IRX5, FBXO40, AGPAT5, MIB1, RCOR1, CYB5R5, CRB2, TTC38, CDHR3, FGF2, AGPAT4, DPH2, ANXA13, NELFB, PCDH19, CHST3, RPS6KB1, DMPK,
RIMS1, TPM3, MTCL1, MINPP1, SEPTIN7, TSPAN3, ADAMTS5, NIBAN2, NATD1, SV2B, LRRC25, SLC9A8, CCDC117, SPAM1, LGI3, GARIN6, CPSF4, MUCL3, TGS1, SLC4A7, DNASE1L1, CCRL2, KLHL42, APOL6, MTFR1,
RBM12, MAPKAPK2, DGKI, STK38L, KHNYN, CTDP1, CSF2RB, UBTF, AREG, DSC2, AFG2A, TMX2, HOOK3, SLC22A15, MTHFSD, CACNG8, TBX22, ZNF808, C1orf226, PRRG2, SLC35D4, ID3, STAU2, ZNF41, GRAMD2B,
GPC4, KIAA0408, DCTN4, RCC2, SREBF1, PRRG4, NKTR, MTPAP, ME1, MARK1, NAPB, UBLCP1, ICAM1, CORO2A, IGF1, EIF5A2, TMEM26, SYNCRIP, ZSCAN29, KCTD4, HLA-DQA1, TRAPPC8, FREM1, PRMT2, SNX15,
MYOT, ZNF264, BUB1B, BTBD9, SCNM1, WDR5B, ZBTB47, HSPA4L, MXI1, DNAH14, NANOS2, PLEKHA5, EPHA3, ABTB2, WIPF3, STAT6, SLC41A2, TRIM36, IBA57, RFFL, FBXO11, CD96, SLC37A3, MEGF11, DNTTIP2,
TBL1X, ZNF765, CCDC175, TMEM192, CXCL2, ELAVL2, TRIM37, CD247, CBFB, VTA1, ZNF250, STX18, ATXN7, RTL10, RMP64, GOLM2, RBM7, USP46, BNC2, GRM1, KLF13, MCTP1, CACNA1H, TRRAP, PLEKHA6,
RNF111, CHRNB2, ZDHHC20, INSIG1, JRKL, UHMK1, STX3, BTG1, ARMH3, ATP7A, HINT3, ITGA1, MTAP, N4BP2, INSYN2A, SNX22, BASP1, PDIA3, ACLY, CLDN10, SLCO5A1, PDIK1L, PRR14L, ZNF507, DCAF10,
TRIM49, RGS17, SFTPB, CDC42SE1, CBL, STON1, TANC2, MRPL57, PDP1, KCNK6, RNF135, TTLL6, HLA-DRA, SNX29, TRUB1, PCGF5, BAHCC1, ZNF585B, ELMOD2, BACH2, FBXO41, VPS53, SERPINE1, USF3, SOX6,
ITGAV, SCD5, GZMB, FGD6, CENPN, CDK19, PTOV1, VSIG1, LARGE1, DYNLL1, LSM5, AMMECR1L, PCDH20, YTHDC2, CELF1, AKR1B10, RPL32, ZNF740, CYP7A1, UMPS, TET3, SNCA, NUDCD1, TUSC3, SMARCAD1,
MKRN1, NR2C2, SMPD3, MYO5A, C1orf116, IRF4, BIRC6, CACNA1B, UPF3B, FLRT2, SNAP29, ADD1, TRIM56, CLIC2, SRF, DICER1, RAD51AP1, SLC38A1, FOXR2, HSPB7, KIAA0825, CYSLTR2, NMT1, RBMXL2, LINC01600,
BCAS2, MID1, OPCML, ADH6, DCAF16, CPEB3, FGF5, CENPF, HMGA2, SYNM, R3HCC1L, ACTB, HK2, REXO1L1P, TNC, GOLGA6L9, MDGA1, ADRA1A, TMCO4, FCHO2, EREG, NETO1, KIAA1191, ZMYND8, PRKCE,
DNAJC19, IGSF3, LIN7C, SORCS1, PCDH10, NEBL, ZBTB7A, POLH, ALG9, PGR, PARVA, SYT2, CLN5, CPSF2, BCORL1, SCG2, KIF26A, ATXN1, DNMT3B, RAPGEFL1, ZNF518B, FZD2, STX17, ANKMY2, EIF3B,
TPPP, LTBP2, MAGIX, DTL, GABRB3, WNT5B, KRTAP7-1, SURF4, TIMCC, GAB3, MYLK4, SMAD4, MRE11, ZNF780B, CYRIA, FANCC, THEMIS, VPS4B, ZSCAN26, MARK4, GDAP2, YIPF5, DCX, RRP1B, LONRF2,
STK35, MFAP3, ANK1, ANKH, CEP170, SLC5A3, CISD2, EVI5, HOXC5, ELF5, AFAP1, C10orf55, SLC4A1, CNTN4, AP3M2, NFATC1, KLHDC10, CYP27C1, CYB5R4, CSTPP1, ARMC8, ZNF800, PUM2, MIPOL1, SMOC1,
C7orf57, KY, PIGH, ZC3HAV1, NRK, ST6GALNAC6, TTC23L, ARHGAP29, VHL, LIFR, SIKE1, RAP2B, COX11, DIO2, MOSPD1, IHO1, IL20RA, RASL11B, PALM2AKAP2, SH3BP2, SLC10A7, PSG8, SNAI1, SPAST, GPBP1,
IL6ST, CELSR3, UBE2N, PLAGL2, PDE4A, RNF150, LIN28B, PTPRO, COL21A1, BCL2L1, ZNF84, ZNF611, SYT14, COPS7B, MMS22L, ROBO2, KLRG1, DERL1, UBL4A, KCNJ15, MAN2A2, TMEM33, LDHAL6B, PRRC2C, SLC41A1,
ZNF644, SCAI, GLIPR2, CBLL1, SLC1A3, RPS6KA1, PIGO, PABIR2, PANK3, C6, DENND6A, RBIS, EFNA1, SIMC1, RIMKLB, CUX1, GAB2, DOT1L, UVSSA, SC5D, NHLRC1, ZXDC, NUP50, POLR1C, RELT,
PLAC4, DIDO1, PPP1R15B, PTGER3, SPATS2L, MROH1, TBC1D24, RAB6B, CNGB1, TEK, DSTN, WNT3A, DUSP16, FCGR2B, PLXNA4, MDH1, LHFPL3, FKTN, PACSIN1, TAF8, ETV7, CACNA1E, M6PR, DDX46, HSDL1,
LCORL, CXCL10, FECH, TBC1D9, MACIR, BIVM, CCT5, CCR5, KAT6B, GSKIP, TWF1, EPHA5, COG3, CACNA1C, LHX6, AASS, RIOX2, API5, SLC25A4, ZNRF3, SLC9A9, B3GNT9, CAST, PDK4, ZKSCAN1,
EPM2A, TRIM9, MAGEE2, ESPNL, ACOT13, RIT1, FAHD1, ARID1A, SP5, NCOA6, PAK6, CHRNA2, GAGE1, GLYATL3, SMC1A, IKZF1, SLC26A6, UBR3, CD59, PPIL2, AKAP13, ELL2, CAPZA2, TMEM64, COL4A4,
CNTD1, LCA5, ASS1, SHE, SEC14L3, TRIM35, SNRNP25, FMO2, CNTN5, WDFY3, NEXMIF, SLC35A4, ARID1B, PPP1R11, TMEM140, THEM6, SRRM5, TMEM186, MARCHF4, ZMAT3, MLF2, TDP2, MAU2, HNRNPUL2, NMUR1,
PIK3AP1, MUC20, ARHGAP32, TMEM255A, ZNF594, TBC1D22B, SCN3B, CERCAM, SYNJ2BP-COX16, PKIA, PDP2, CCDC71L, FAT3, CNPY1, CSNK1E, STRIP2, MED13, PGRMC1, FAM156A, RBFOX2, HLA-DPA1, ARID4A, TSEN34, CC2D1B, NOD2,
CACNG2, PELI2, NXPE3, ERLIN1, PTPRT, PSRC1, MRPL2, SLC34A1, TAF5L, ST6GAL1, LIMCH1, SPRED1, TMEM115, ZNF621, GALK2, RPUSD4, BHLHE22, ATP10A, SACK1A, HAS3, REEP2, SGSM1, ZMIZ1, CCSER1, TRIM49C,
PAGR1, ZBTB39, RIN3, RHBDL3, PNMA3, STK4, CDC42SE2, SAPCD2, TENM1, MTMR9, LRTOMT, TTC14, CASQ2, MBNL3, SUCO, MKI67, ATRNL1, NCBP2, ADPGK, CPAP, HSF5, CNGA3, ASB4, SETBP1, CEMIP,
GOLGA3, ACSL6, NOL4, NEK2, SLC5A6, GEMIN8, SRXN1, MYO1B, NETO2, ZNF490, PSAT1, NTRK2, PLCXD3, DSEL, FAM53C, ZNF561, ZNF70, SPON1, RND2, ABL2, FBXO44, SDK2, ZSCAN12, CYB5D1, JDP2,
INKA2, NSD2, SEL1L3, RNF19A, OTX1, AQP6, WDR31, PSD3, TRHDE, ALPI, INO80E, HAUS2, OR8J1, GPAT4, P2RY8, HLA-DOA, TMEM242, LENG1, FRMD6, POLR2B, ZC3H12C, ZNF599, TENT4A, MAGI2, EGLN1,
GRIA2, FKBP5, PEX11B, CADM1, BEST1, CLDN8, MAPK14, PRTFDC1, DGCR8, ZNF181, SRP19, IPO7, TSPYL6, ASZ1, PTPRJ, PAQR8, KDM5B, KCTD7, ARHGAP1, PPM1B, MRGPRF, ZNF117, UNC13B, REV1, SIAH1,
BCL11B, LINGO4, CASP2, INPP5K, CREBRF, PDZRN3, EPB41L1, SLC45A2, PVR, EFNA5, RBBP6, HHAT, CCN4, CRY2, JADE1, MAML3, SWAP70, SLC9A6, ZNF557, CEP350, PDZD2, CXorf38, TENT5C, PAIP2B, PCBP4,
POU2F1, TNFRSF9, DDX52, KIF2B, FAM161B, FBXL20, PRH2, CCDC149, PSME3IP1, UCHL5, SF3A1, GPX8, LINC03122, RCHY1, GRM6, HUNK, GPKOW, TFAM, CYP2U1, ZNF302, ARHGAP31

Gene list: hsa-miR-486-5p
